# SMN-Sm protein complex

Organism: Caenorhabditis elegans
Source: Gene Ontology annotations
Aspect: cellular component
Evidence codes: IBA biological aspect of ancestor; IEA electronic annotation

A protein complex formed by the association of several methylated Sm proteins with the SMN complex; the latter contains the survival motor neuron (SMN) protein and at least eight additional integral components, including the Gemin2-8 and unrip proteins; additional proteins, including galectin-1 and galectin-3, are also found in the SMN-SM complex. The SMN-Sm complex is involved in spliceosomal snRNP assembly in the cytoplasm.

Genes annotated directly (1):
- C24H11.5 (Gem-associated protein 7): part of, IEA

Genes annotated directly: part of, IBA (4):
snr-7, snr-3, F40F8.11, snr-1

Further genes annotated to more specific terms (4):
- D1007.4 (AD domain-containing protein)
- F10E9.5 (uncharacterized protein)
- mel-46 (ATP-dependent RNA helicase;Helicase C-terminal domain-containing protein)
- smi-1 (Gem-associated protein 2)

Identifier: GO:0034719
Parent terms: is a Sm-like protein family complex; part of cytoplasm
Child terms with annotated genes: SMN complex (4)
